S-methyltransferase activity
Sus scrofa, Gene Ontology annotations

Catalysis of the transfer of a methyl group to the sulfur atom of an acceptor molecule.

Identifier: GO:0008172
Parent terms: is a methyltransferase activity
Child terms with annotated genes: methylated-DNA-[protein]-cysteine S-methyltransferase activity (1); thioether S-methyltransferase activity (1); thiopurine S-methyltransferase activity (1); methionine synthase activity (1); thiol S-methyltransferase activity (1); betaine-homocysteine S-methyltransferase activity (1); S-methylmethionine-homocysteine S-methyltransferase activity (1); protein-cysteine methyltransferase activity (2)
Aspect: molecular function
Evidence codes: IEA electronic annotation

Genes annotated directly (2):
- BHMT (betaine--homocysteine S-methyltransferase): enables, IEA
- MTR (5-methyltetrahydrofolate-homocysteine methyltransferase): enables, IEA

Further genes annotated to more specific terms (6):
DNMT3A, INMT, KMT2A, MGMT, TMT1B, TPMT
